growth hormone secreting pituitary adenoma 2
Xenopus tropicalis, Alliance of Genome Resources disease annotations

A growth hormone secreting pituitary adenoma characterized by adult-onset sporadic acromegaly and somatic somatotropinoma that has material basis in mutation in the GPR101 gene on chromosome Xq26.3.

Identifier: DOID:0112007
Synonyms: ACROMEGALY DUE TO PITUITARY ADENOMA 2; GH-secreting pituitary adenoma 2; GPR101-RELATED CONDITION; PAGH2; PITA2; X-linked acromegaly
Parent terms: is a growth hormone secreting pituitary adenoma
Evidence codes: IEA electronic annotation

Associated genes (1):
- gpr101 (G protein-coupled receptor 101): implicated via orthology, IEA based on GPR101 (Hsa)
